Disease: Retinal Drusen
Species: Homo sapiens
Database: DisGeNET, all sources
UMLS: C0035312
Class: Disease or Syndrome

Score below 0.1, mostly text-mined (9):
- AMD1 (adenosylmethionine decarboxylase 1)
- AMD1P2 (adenosylmethionine decarboxylase 1 pseudogene 2)
- CFH (complement factor H)
- CRP (C-reactive protein)
- CX3CR1 (C-X3-C motif chemokine receptor 1)
- EFEMP1 (EGF-like fibulin extracellular matrix protein 1)
- HTRA1 (HtrA serine peptidase 1)
- CCL2 (C-C motif chemokine ligand 2)
- ARMS2 (age-related maculopathy susceptibility 2)
